Organism: Mus musculus
Source: Gene Ontology annotations
Aspect: biological process
Evidence codes: IMP mutant phenotype

Genes annotated directly (1):
- Pln (phospholamban): involved in, IMP PMID:38493225

Further genes annotated to more specific terms (2):
Gabrb3 Btbd9

GO term: circadian sleep/wake cycle, sleep
The part of the circadian sleep/wake cycle where the organism is asleep.
Identifier: GO:0050802
Parent terms: is a circadian sleep/wake cycle process; is a sleep
Child terms with annotated genes: circadian sleep/wake cycle, REM sleep (1); circadian sleep/wake cycle, non-REM sleep (1)
